Organism: Rattus norvegicus
Source: Gene Ontology annotations
Aspect: molecular function
Evidence codes: IBA biological aspect of ancestor; IEA electronic annotation; ISO sequence orthology; ISS sequence or structural similarity

Genes annotated directly (6):
- Cd4 (Cd4 molecule): enables, ISS; IBA; IEA; ISO
- Cd74 (CD74 molecule): enables, ISO
- RT1-DMa: enables, IEA; ISO
- RT1-DMb: enables, ISO
- RT1-DOa: enables, IEA; ISO
- RT1-DOb: enables, ISO

Genes annotated directly: enables, IBA (6):
B2m, RT1-B, RT1-Ba, RT1-Bb, RT1-Db1, RT1-Ha

GO term: MHC class II protein complex binding
Binding to a class II major histocompatibility complex.
Identifier: GO:0023026
Parent terms: is a MHC protein complex binding
Child terms with annotated genes: MHC class II protein binding, via antigen binding groove (1)
